Organism: Candida dubliniensis CD36
Source: Gene Ontology annotations
Aspect: cellular component
Evidence codes: IEA electronic annotation

Genes annotated directly (2):
- CD36_41500 (uncharacterized protein): part of, IEA
- NCS2 (Ncs2p): part of, IEA

GO term: cytosolic tRNA wobble base thiouridylase complex
A complex of two proteins involved in the thiolation of uridine 34 (U34) of tRNAs decoding two-family box triplets.
Identifier: GO:0002144
Parent terms: is a intracellular protein-containing complex; is a sulfurtransferase complex
